GO term: D-xylose catabolic process
Species: Mus musculus
Database: Gene Ontology annotations
Description: The chemical reactions and pathways resulting in the breakdown of D-xylose, a naturally occurring plant polysaccharide.
Identifier: GO:0042843
Synonyms: D-xylose breakdown; D-xylose catabolism; D-xylose degradation
Parent terms: is a pentose catabolic process; is a D-xylose metabolic process
Aspect: biological process
Evidence codes: IBA biological aspect of ancestor; IDA direct assay

Genes annotated directly (1):
- Dhdh (dihydrodiol dehydrogenase): acts upstream of or within, IDA PMID:6753830 | involved in, IBA
